Gene list: oral mucosa
Species: Homo sapiens
Database: Harmonizome dataset HPA Tissue Protein Expression Profiles
Description: The mucous coat (membrane) lining the oral cavity. (BRENDA Tissue and Enzyme Source Ontology, BTO_0002860)
Set type: tissue
Association: protein-tissue associations by differential expression of protein across tissues
Measurement: protein expression by immunohistochemistry

High expression (1197):
COMMD5, RRP1, OGA, ZNF142, MPHOSPH6, NDST1, MXD1, JADE3, SPATA25, MTG1, CAV1, C19orf25, MAPRE1, IL1A, MCM10, POLH, RPS21, EPHB3, DMRTC2, HCCS, EEF2K, ERO1A, RIMKLA, HPR, IGSF11,
BRPF1, TLX2, RGS14, STEAP1, DDB2, SACK1G, VXN, GASK1A, ITSN2, PTGS1, ADARB1, SNRPD1, ANTXR1, SLC38A2, TEAD4, RPL15, PNPLA4, JAKMIP1, LRP2BP, RYBP, RERE, NOP16, PHF20, FUNDC2, FRAT2,
TRAPPC6B, DCANP1, MAK16, STARD13, CENPL, SLC13A1, MXRA8, UBA52, RPS23, JAM3, MX2, RABAC1, FZD4, IFT74, NVL, ITGA9, DEFB125, CLEC11A, STK16, G2E3, LSM14B, SCUBE3, TUSC1, KRT16, KLK8,
HLA-G, KRT78, LSM14A, TFPT, JADE1, IL34, ZNF709, TGM6, PRDM1, SURF2, KCNE5, RABGAP1L, DEUP1, SOX15, PLPP3, NLRP1, RNASE9, CAMKK2, CASZ1, GMNC, KRT77, GFPT2, FAM222A, TEDC1, EIF4EBP1,
SH2B2, SVBP, TRAPPC1, OR4M1, AMOTL2, RRAD, ZSWIM3, GUCY2C, RPTN, DDX47, AP1AR, LMAN1L, DDX50, ABCA10, SACK1H, SCAND1, ELL, ZFPM2, PM20D2, SPRR3, ATF7IP, SGMS1, OBP2A, ZKSCAN7, PRMT6,
MIDN, ASPRV1, CDKAL1, DMKN, TET3, RSKR, CIT, KRTDAP, KMT5C, DNAJC15, CYSRT1, CCDC137, HERC1, KLK9, IGF2BP3, PITX1, CPNE3, LGALS7, LHFPL6, BTAF1, TECR, ALDH3A1, NOP53, ETV4, STK40,
C1orf210, PDE12, PNMA3, CLPX, TP53, MBD2, SOX11, ALAS2, TRAF7, TRAM1, KDM4D, THBD, LRRC18, OR52D1, SHCBP1, PLA2G4E, MORC1, ATAD2, LTB4R2, AUH, ELF1, ST6GALNAC2, RPS3, HSPA14, PRF1,
ZNF45, TOMM6, ZBTB25, NIFK, FSIP1, PLXND1, TAS2R42, RTL5, ORM1, NDUFA6, CFAP157, NUTM1, CLEC4D, PI3, PARD3B, NAT16, LOC101927144, CRNN, CEBPA, ITGAD, FBXO42, CCDC28A, CCNG2, SAMD10, STAT2,
MFF, CCNJ, PNMA6A, N4BP2L1, MT-CO3, TBC1D10B, ARL6IP6, LYPD3, SPINK5, RHCG, POPDC3, MPHOSPH9, ALKBH8, A2ML1, SAMD14, C19orf33, MTCL1, TRAPPC2L, EPHA10, C1orf216, IVL, FLG, MT-ATP8, CD300C, PARS2,
PLPPR3, DNAJB1, PABPC1L2B, PABPC1L2A, FGG, SART1, RAB2B, GAS8-AS1, DSC3, SDR9C7, GBP6, NID1, SLC2A10, TBC1D29P, MSTN, TSEN34, ZNF23, POLE3, LTN1, LANCL3, ZNF546, ZC2HC1B, PARG, ST8SIA3, FBXO46,
SGF29, TEKTL1, STAB1, HAS1, LRFN1, PAF1, SERPINA7, LINC01164, EBI3, SPRR1A, ELAC2, TFAP2B, KCNV2, SHISA5, IL5RA, GATA6, XPO5, LY6D, PLAAT4, SUGT1, RESP18, PPAN, FLACC1, RPS5, PCBP2,
LYLDT1, C6orf58, SLC5A7, NRG4, MINK1, DNTTIP2, NOLC1, AZIN1, MMP16, CDH20, CDH4, TFAP2A, KRT34, KRT33B, KRT33A, ASB12, MTMR8, PLEKHN1, SLC38A4, EMG1, IL5, XKR7, SNTA1, ZBTB34, NASP,
CLXN, PACSIN3, LRRC37B, KRT13, TAFA5, DDX54, BAZ1A, KRT6B, S100A8, COL9A3, CNTN4, NLE1, TECTA, OXCT2, SHQ1, KLF7, PLAAT1, TRIM59, CCDC43, GSTCD, SLC13A5, KLHL35, SRF, EGFR, OR6B1,
RHAG, SCEL, NAF1, FAM9A, NANOG, AFG2A, MMP10, SLC26A11, ELL2, LEF1, GSDMC, KRT14, CCR2, CENPM, EIF4ENIF1, SHLD2, ZNF784, FBF1, NBPF4, NBPF6, AP3S1, CSNK1G1, ZNF444, ZNF213, FGB,
BCL2L13, RHPN2, KAT5, DUSP15, ST6GALNAC4, SDR16C5, BCL2L14, EGLN3, ZNF185, SLC17A3, ADGRL3, HECTD1, HEATR1, SETD4, KLF16, JUN, WNT8A, TMEM235, POLR3C, C19orf18, DHTKD1, FSCN1, MBLAC2, REV1, CALCRL,
MIR3064, LINC01546, KRT75, SOX6, CTXN2, GPSM1, CYP46A1, CPA5, TRIM49C, BCL9L, PRUNE1, INPP5F, GRAMD2A, WDR62, KRT36, ADCY7, CTDSPL2, ZNF628, CPSF3, ZNF804A, GLYATL2, RPL28, ENDOU, SOX2, MCM2,
ZNF165, GCH1, EIF4B, KRT6C, KRT6A, OSBPL11, ZBTB41, NF2, SMARCC1, S100A9, DSC2, IL7R, NWD1, WNK1, ZNF76, FRS3, DUOXA2, LRRC26, NIT2, PRR12, H4C3, H4C12, H4C8, ZCCHC17, CZIB,
ZNF740, NFIC, AUTS2, ZNF812P, ZNF562, ZNF561, RHOXF1, YBX3, BTBD10, SFN, PYGO2, NTN3, TMEM182, LMBR1L, CAV2, PKP1, ATRN, AGBL1, SLC1A4, SQSTM1, KRT76, C14orf39, GRK7, MIRLET7BHG, NTAN1,
CCR3, KIAA0825, MAPK8IP1, GIPC2, SHLD1, KCNE1, DSG1, C10orf126, SLC41A3, CPN2, STAU2, KNL1, CIDEB, TTC23, PPARG, GNL3, SDC1, ACSL6, HOXA3, C2orf66, CNPPD1, PIK3R4, PLCG1, RPS6KB2, ARHGEF38,
SCHIP1, AZIN2, IKBIP, RGS5, MAF, ZFP36, SMIM7, COL13A1, C15orf40, RXFP1, TLE3, ZNF286B, SLC13A4, SH3GL1, CNR2, EMID1, SLC68A1, UBE2H, IQCJ, MLF1, NPFFR2, ARHGAP11A, ANKRD35, CDKL4, RPS16,
LRRC74A, KLF4, PAPSS1, WDR76, FABP5, SLC37A3, DDX21, HACD1, RPL7A, VASH2, TIPIN, CRAMP1, NWD2, ADAMTS7, CCDC157, SLX4IP, SCML2, KCTD19, KLHL26, RPLP0, ARMC9, TSLIG3A, SLC24A2, ASTE1, NOL8,
CDK2, PITPNA, PITPNB, SNCA, SPINK7, REDIC1, ATRNL1, CENPT, SIRT1, NLRP3, TMEM47, MDN1, IGSF6, IL15, DNAJC21, JUP, ADH7, PKP3, LNP1, RASAL1, CHAF1A, TBL3, HRG, TMEM156, CCDC7,
LAMB3, CENPE, ARL14, MARS2, TMEM134, PRICKLE2, TRIM37, CLCA2, MRGPRE, TMEM68, LMF1, EFCAB14, TYMP, TKT, SACK1B, DMP1, MCM6, ELF2, NLRP11, S100A14, RAD23A, FOS, NOM1, SERPINB5, TULP2,
LRRC69, SMARCAL1, KHDC4, HK1, LCN15, CCPG1, MAML2, RAB28, BMX, GET3, RPS6KA2, DIS3, TAX1BP1, CMSS1, ZCCHC18, TTYH1, SOS1, DMRTA1, NDUFA7, GTPBP10, BHLHE23, MTMR2, MFSD6L, ORM2, CIMAP1A,
EMCN, GRHL1, BCL11B, POLR3G, MITD1, RYR2, SRSF7, DZIP1L, CAPN6, APOC1, FMO1, TRMT1L, MAML3, NLGN3, MROH2A, FAM131A, INPP1, CYB561D1, NUSAP1, ASAP2, ZNF227, ZNF669, SCGB1D4, TMEM8B, RPS12,
YBX1, AP3S2, DMAC2, RIOK2, BOLA1, TAF8, MCM7, ANKRD30A, SHANK2, PDE11A, C1QTNF1, CFDP1, CENPBD1P, PLXDC2, PSKH1, PALMD, NUDT13, CDKN1A, PLEK2, BUB3, TSPEAR, POMP, BAZ2A, CILP, PTCH2,
TMEM43, INPPL1, SNX21, TBK1, ABLIM2, EIF4G1, PKMYT1, HECW1, LEMD1, GRHL2, FAM86B2, FAM86B1, EEF2KMT, CCDC124, NAA80, TACSTD2, DMRTA2, NOP56, NEDD4, TRIM15, ADORA3, KNTC1, RASSF4, REPS1, TP53AIP1,
ZNF532, GABRP, FTSJ3, POLD3, PIP5K1A, SAXO2, OR1Q1, TIFA, PRDM14, ANXA1, TEKT4, KRT83, FANCD2, CKAP2L, RNF26, FSAF1, MON1B, ZCWPW2, MAU2, PTAR1, RPL10A, NFE2L3, ZNF746, ZNF684, ARID1B,
C15orf32, LIPT1, CEACAM4, AHNAK2, DEFB108B, SREBF2, ZFP30, TP63, CRTAP, RPL41, XAGE1B, ZNF583, KDM6A, CSTA, FAM20A, H2AP, WRAP73, AGAP4, AGAP9, AGAP11, TADA1, MPHOSPH8, CFAP20, STK3, TRIM22,
NSUN2, TRERF1, CTAGE1, CACYBP, FOXQ1, PDPN, NUDT14, EXOSC3, BCL11A, C9orf78, SLC20A1, SFSWAP, CAMKK1, RACGAP1, RNF13, CDH3, POGK, TFDP1, MIEF1, TAF4, PPP1R36, SPATA9, DNAJC24, SPARCL1, KIF11,
LHFPL4, GATAD2B, THAP9, SLC15A3, TNFSF4, CDC25C, PIDD1, EZH2, IL1RAPL1, RPS20, OR5T2, TMEM202, CNTNAP3, ZBTB7A, RASA2, PGAP3, TMEM151B, ATG16L2, PDAP1, ZBTB7B, RPF1, TRIM29, LINC02907, LRBA, CDC50B,
HOXB7, RTCA, HSPA2, RRP7A, PARP2, SFRP5, SCNN1B, PNLDC1, DSCAML1, DHFR2, TMEM218, TDRD7, MMP14, BST1, IL27, CAMK1, PLK1, VWA2, UMODL1, BIRC5, NGFR, GINS3, TRABD2A, TRABD2B, BAK1,
SPINK6, P3H2, JAML, PRR9, PTPRT, KRT1, CBX2, LAD1, NTPCR, HSPBP1, IL1RN, CEP120, KBTBD6, MRPS31, KRT5, TCIM, DOK1, RNF141, BICD2, PADI3, HHEX, AMN, UPP1, FES, UBR7,
SLC10A6, ADTRP, B3GLCT, STK33, NDEL1, RBM39, RPL4, TXN, CDC27, PPL, IL17RC, TMEM176B, TTC8, PPP2R5B, REEP4, LY6S-AS1, DRC7, ENHO, DRG2, SMAD9, PPP1CA, CBX6, COMMD10, FAM135B, ISG20L2,
LIPE, NUP133, CCNG1, SUB1, MFNG, THEMIS, RAB44, BCL7A, ZNF157, NIPAL4, DAPL1, ADRM1, TADA2B, GREB1, INPP5J, RNF20, VMA22, PRPF6, RBM23, YIF1B, SREK1IP1, PSMC6, LAMP5, SS18L1, S100A16,
GRM5, SRCAP, CIMAP1D, GLT8D2, TBX19, GDF3, S100A7, NRG2, SON, PDCL2, SYAP1, MRPL23, SLC16A9, CNFN, ZNF333, SIRT4, PTK7, ZNF586, EIF2B3, ITM2A, GSC2, NT5DC4, RPS15, IFNAR1, TFRC,
RSF1, CECR2, HSBP1L1, TSPYL5, TSR2, MRPL53, MYOM3, SETDB1, TMEM74, FJX1, CLIP3, HDDC2, NSUN7, SLC4A1AP, SLC35H1, FBXO7, CHMP7, ZNF688, DCHS2, OSTN, TXLNA, C2CD2L, FADS6, ETFRF1, TRIM24,
ZMPSTE24, BAP1, ATP13A2, MIPEP, CREBBP, GPR173, MRPL20, NRROS, RPP30, RAB3GAP1, CRADD, TRIP12, CSTB, KRR1, ADAMTS10, SMC1A, UBB, MAOB, SULT1C2, NAA15, MICU3, CRK, RAE1, PLD1, KIAA1755,
SMPD2, TERB1, PCDHB7, RBM3, SENP2, EIF3C, REXO4, SLC35F2, PIK3C2A, RAB11FIP3, FAM9B, COP1, ZC3H14, UGGT2, PIH1D1, YAE1, CTTNBP2NL, PROM2, PNISR, SAMD13, KRT38, SH2D5, SYMPK, ZNF296, GLS2,
SIN3B, SYPL2, SELENON, VIPAS39, MTA3, SLC25A21, CEP15, ADIPOR2, INCENP, L3MBTL3, SUMO3, ZNF33B, ZNF33A, SURF6, RPL13, MRPS17, RPS6KA3, TGM2, CCNYL1, MEGF10, QPCTL, KPLCE, COL20A1, U2AF2, SENP3,
SDE2, PDCD1LG2, SERINC2, GPALPP1, ZNF530, UQCRQ, SAMHD1, OXER1, MANSC1, ORAI3, IL36R, SEC61G, ANAPC16, MRPL35, USP47, KDM4E, HEATR6, CAMSAP3, PABPN1L, ZFHX3, MICALL2, LRRC46, POU6F1, RALY, CBLL1,
GRM8, USP9X, UBTD1, BRME1, SACK1C, RSPH14, HMCES, SUSD3, CD44, NYNRIN, POU3F4, CBR1, RPL26, NUDT17, FXR2, PPIE, TRIM67, FXYD5, MDM4, RPS4Y1, RPS4X, PPARD, POLA1, SEPHS2, LARP4,
OR52E2, JAKMIP3, SNHG28, RLIM, IL18, SERINC4, TTLL12, BUB1B, IPO5, TMX2, FHAD1, ITPR3, UTP18, FIGN, DCAF11, EIF3CL, TRMU, ARMC3, TBC1D28, TMEM138, TP73, ABI1, UTP25, PRRT3, ZNF570,
KLHL3, AP1S1, TRPA1, SERPINB1, ILRUN, TOM1, ELF3, DRD1, PSMA7, PLD4, POLR2A, GTF2H1, SIPA1L3, NOVA2, ATF7, ABCG4, ANLN, TRA2A, POLD1, FAM78B, PATL1, TRAF6, ANKRD39, NLRP4, TCP10L3,
KRT15, HSPB1, PVRIG, SSC5D, TMEFF1, ADAM7, C2CD4B, CSRNP2, OXSM, IP6K2, DOCK11, IL1R1, TDRD9, PWP2, FSTL5, ITGA11, SLC26A6, SLC38A7, FLII, EVPL, RTN4RL1, MAGOHB, REL, ITGA3, LSM6,
FAT2, SERPINH1, DNER, RNGTT, GTF2H3, MAGOH, GDNF, PEX2, CDC20, HELLS, CDC20B, TTF1, NQO1, VPS13B, GAL3ST4, SNORD21, ABCG1, C1orf116, PLEKHM2, CDAN1, SERTAD2, HDIP1, RASSF6, NCAPG2, PTPA,
NUP58, CLUH, CPOX, C17orf75, BAG1, COPS9, GM2A, ZBED4, KCNH5, SLC26A1, CENPB, CCDC61, CHRNB3, SOWAHB, RPS14, EEF1AKMT1, PPP1R10, BRIX1, TPD52L3, HLA-DOA, ETV3, PNRC2, RPF2, POM121, NIPA1,
MTMR10, RPL23, COL28A1, POLR2H, ZNF830, TM2D1, SNRPA, CHEK2, SLC66A1, HTR1F, UBD, COL18A1, LINC01620, MSMO1, STRADA, IRF7, CMTR2, SPON2, ABITRAM, ACOT11, POP5, POLR1G

Low expression (1890):
GJB6, GALNT1, LRCH3, CYBC1, USP48, LRRC8A, TAF6, NFAM1, SIM2, HDGFL3, CPA4, NUDT6, UTP11, GUCA1B, PDE1C, RAPGEF4, CDC42SE1, LRTM1, SOBP, COMMD3-BMI1, KCNA10, COMMD3, MAPK8, CMC4, ZDHHC20,
C18orf54, ARMC5, ZMYND10, B3GNT1, LGALS12, STX19, EPC2, LCN12, ATG12, WDR88, ZNF397, SEMA3A, PRDX2, ACCS, PPIP5K2, MFSD8, NPAS2, MTX1, LYRM4, GPSM2, PITPNC1, CHODL, LRRC3B, CHMP1B, CCDC198,
NCAPD3, C18orf32, IL20RA, GRIP1, DNPEP, CALML6, ANKRD37, CTF1, BEX3, USP14, GMPPB, SVIP, PRRC2B, PLEKHM3, KIF17, SLC52A1, PRKAR1B, LDHAL6A, CCDC25, KCNS3, TNFSF13, TNFSF12, TNFSF12-TNFSF13, SLC50A1, MED27,
SDHB, GEMIN6, SUPT3H, ITPR2, PCSK1, KLK14, KIAA1958, PSMD8, MATN2, USP33, CCDC42, TIAM2, SGMS2, PAN3, RGL1, NDRG4, UGGT1, SELENOM, CD200, ZNF579, TMPPE, CBX7, QRFP, TBCE, PZP,
DLEC1, COPS3, KIF5C, TCL1B, RAB11A, CDC6, PITRM1, LOXL2, CLRN3, CSPG4, DNAJA4, EXOC1, TSPAN9, FRY, ZFAND5, LOC388210, RAB34, HPS1, NHLRC2, HERPUD2, GRK6, NDUFS3, TATDN1, SCFD2, FOXO1,
FAM170B, FST, P2RY6, HEBP2, MTRR, FAF1, TMEM126A, PHF12, YPEL5, EMC7, GAK, ZNF599, MAP2K7, ERGIC1, SGSM1, GATB, PCYOX1L, TIMP4, IFT38, GPER1, RUBCNL, HPSE2, ZNF25, COMMD1, RPS6KL1,
SNX15, CDC123, C8orf44-SGK3, SGK3, DVL3, SYVN1, CLRN1, TBC1D16, TXNRD1, SCAP, RTN4R, PCBP3, TFE3, MICAL2, RHOA, PRC1, SCLT1, GCC2, CRH, LPAR2, DOCK3, CREB3L4, DRC5, IQSEC2, HAUS4,
PLEKHA7, MFSD11, SNX3, PCMTD2, OR8S1, SLC37A1, PPT1, KASH5, ATP2B2, NKX3-1, CHST15, ANTKMT, OSBPL5, RRAGC, RIT1, APOL2, C5orf22, POC1B, ASB5, SPATA31G1, RAB18, HIBADH, ZNF320, LRRC17, AXIN2,
TDRKH, H3-5, H3C4, H3C12, H3C13, H3C14, CIB4, PRSS40A, RNF43, FLOT1, ALG9, CLK4, BLOC1S6, ADAM15, LOC100506713, PPP2R3C, CCDC93, ADCY6, THSD7B, ADGRF2P, CLPSL2, RCN3, SH3TC1, LITAF, SMDT1,
PFKM, KIF1B, CCDC73, NPPC, CDK5RAP2, EMSY, FAM219A, CLINT1, CDS2, FUNDC1, ZNF613, ZBED10P, TMEM245, PPP1R37, STK38, DCPH1, TBX3, OBI1, CCDC89, ZP4, ZNF749, CNPY3, MARK1, RSBN1, LINGO4,
CCDC27, CAPN10, NAXD, OGFR, MAPKAPK2, VPS13A, AMZ1, DHRS7C, PLEKHA5, FAM174B, SRP68, CIP2A, EIF3M, RAD17, CALHM1, LOC100653057, FNDC3B, FZD3, MOGS, LRRN4CL, DIPK1A, RANGRF, C11orf96, ELMO3, WDTC1,
SOCS1, TBC1D24, GPR156, ERMARD, MTMR3, DUS4L, CRCP, ZBED8L, ZBED11, NGLY1, CAMK1D, PTRH1, RMND1, CD53, FAXDC2, EXO5, COPB1, CIDEC, STARD10, HACD3, SAMD4B, TMEM229B, SNAI3, ADAMDEC1, TRIOBP,
SCAMP4, IL1RAPL2, GANAB, SALL3, ATP5PO, AIM2, PLAGL2, HEPH, TNMD, LCMT1, SRR, TRO, OSTM1, IPCEF1, TRUB2, NT5E, CHMP4C, ANAPC15, LDB2, ZNF347, MOS, LIAT1, CMTM4, ZKSCAN8, MKLN1,
CHPF2, GGT7, PANK2, TBC1D9B, ACOT13, RNF138, NMNAT1, BMPER, LMBR1, PFN3, TOR4A, SCARA5, NECTIN2, MCU, FAHD2A, MTFR2, VAV1, PELI3, KIAA1191, TMX3, TMEM176A, ADCY8, SMG1, FER1L6, FRK,
CARD10, LOC102723386, FGF19, GARNL3, GIMAP8, NCKAP1L, CEACAM19, MARCHF1, TEN1, SIRAL1, ARFGEF1, CD274, ARAP1, LNPEP, NEXN, YWHAH, DELE1, SLX1B, RICTOR, ENOSF1, TMLHE, EIF5, FAHD2B, LGMN, MPST,
TMEM45B, KIF26B, PREX1, ZNF189, STK38L, F2RL1, FAM3C, MINDY2, WDR11, MTX3, BMERB1, MARK2, HECW2, GLRX, IFT80, MPG, COPS7B, INPP4B, AGBL3, PMM2, EIF2AK4, SHKBP1, LOC101060817, PPP1R3F, TGFB3,
NBR1, MCAT, UTS2, SAXO1, OR4K1, LOC102724536, LRRN1, NXNL2, MEGF11, VBP1, MGAT4A, FOXS1, SMPD3, CIMIP2A, GPR180, OFCC1, ANXA11, B4GALNT4, RAG2, PLPP6, KCNH6, PLBD2, IFNGR1, CAP1, SAMD7,
RRAGA, RRAGB, COG8, RNF113B, TMEM51, HUS1, IL12A, HK2, IL13, CPNE7, PIK3CD-AS1, NUAK1, F7, MRPS30, GAS1, SLFN12L, FLRT3, SNRPD3, FRMD4A, DUSP1, PHACTR4, RPL38, RPL34, XPO1, TMEM143,
RRP1B, SUPT7L, VWCE, GTPBP8, SCUBE2, TTC14, PCNT, TMEM17, AGPAT5, NEURL4, EMP2, DEPDC1B, OR10S1, ECHDC3, TMCC2, ZFHX4, ABHD14A, SPCS1, RHOH, SEC23B, GRB10, ZDHHC9, ERLIN2, FIBP, SLC29A3,
CCKAR, QPCT, KCTD4, NDP, MFSD2A, NCKIPSD, GMFG, GMFB, CHPF, ACSL3, KRT73, CCR10, MECP2, ENKD1, STRC, RARS2, ZNF80, POM121L2, DUSP10, LDHB, KCNE3, MMRN2, SCPEP1, SEMA4B, LRATD2,
SPATA31F1, GMPR2, IDI2, PEMT, OR6P1, ZC3H12A, ZNF717, SFXN3, TYW5, RAB9B, LRPPRC, STX2, USP15, STEEP1, UBA5, HMGA1, SRRM3, RBM46, NFKBIA, HMGCL, BCAR3, VAMP7, TRAPPC4, PHF14, BBS9,
MAP3K13, EIF4G2, SERINC1, KDM5D, UBR1, ANKK1, PLA2G5, LRAT, SLC35D2, TSKU, OXR1, ANO6, THRSP, ACADS, DCTN5, ENPP4, KLB, C5orf34, GLCE, ARHGAP19, VLDLR, EYA4, UBAP1, DZIP3, ALDH9A1,
FGF9, ROCK2, NRN1L, AKAP19, TFEC, CCT5, B4GALT6, MORN4, GPRC5B, INKA2, EDIL3, GBE1, SLITRK5, DNAJC1, SSR1, TUBA1A, ST3GAL3, CLK1, ANO10, TSPAN15, PTGES2-DT, KRABD3, ERG28, ALDH1L1, USP29,
SPATA6, XYLB, AGRN, EXOG, ECI2, FGR, SLF2, CEBPZ, SFRP1, RMI1, YIPF3, DCDC2C, ZDHHC24, TIMP3, MLYCD, ARHGAP29, OOSP1, TECPR2, RBP7, ANKRD55, DTNBP1, MGMT, EDEM1, CORO1B, NKPD1,
PLAA, THBS2, ZFP14, PPP2R1A, ADD1, CAPN8, RBBP9, ROCK1, ARPC5L, ARPC5, EOMES, TTLL4, MAP3K7CL, MAP3K12, DNAJB5, CFAP418, PDCD6IP, CLPB, ZNF596, RAPGEF6, UST, CHPT1, LMO2, SMAGP, PPM1M,
DHX30, ARSD, TRMT5, RALGAPB, MAP3K21, PRRC1, LINC02875, PDE7B, CFAP46, ST8SIA6, WAC, DNAJB7, SDC3, KBTBD2, APBA2, MORN1, DBI, RPP14, COL6A2, ZNF181, BLOC1S1, AHCY, FCHSD2, RPA3, ZNF790,
ZNF200, STK11IP, RMI2, CREB3L3, IL22RA2, PPAT, CEP78, SCUBE1, CYB561, ZNF174, ASNSD1, PLP2, PSMB11, TUBA1B, LRRD1, PREX2, SLCO4C1, COA1, ADAMTSL3, FBXO45, IMMT, ANKRD30B, XK, SYDE2, TLDC2,
LRRN2, CLEC1A, NCAPG, PFAS, ITCH, ERN2, CALHM2, CFAP61, GNB4, ADAP1, COX15, KANSL3, CDNF, ZNF26, ACTR1A, ZNF267, METTL9, LOC100506403, NXF1, PPM1K, UBE2L6, DRC9, RGP1, TIMM8A, GPR137C,
NLN, DIS3L, AWAT2, NEMP1, LINGO2, ATP2A3, CCDC144NL, PRKACB, FRRS1, PTGR2, RGS22, DCBLD2, ZNF626, CCDC14, RIPK2, FUT8, STAMBPL1, TBC1D19, MAPKAP1, TK2, TIMM9, PNPO, ALG12, LINC02897, MAP6D1,
PTGIS, CNNM1, ACADL, ADAMTS4, ELOVL3, POMGNT1, MAMDC2, CEP85, SLC11A2, NKX2-8, BDH2, C2CD2, SLC13A3, NUDCD1, RBM20, FIBIN, MBD5, DSCR8, DCTN4, IRGQ, BCL7C, LSM7, PTPRM, TAF9B, PKN1,
LRP4, MIS12, C12orf42, IQGAP2, NKAIN1, PLIN3, VPS33A, CASP10, VPS29, AKNAD1, PCDHB5, FGD6, ZNF831, ALDH3B1, LPIN2, COG7, LIN9, ARHGAP26, CCDC134, USP40, FAP, SYNJ1, CAB39, ACP1, PUM2,
THUMPD2, ELOVL2, GINM1, MMGT1, FHOD3, FRMD7, PLPP2, MYOD1, TUBE1, H6PD, SFMBT2, CPB2, ZBED2, SNX8, SLC26A10P, DNAH17, SZT2, SLK, DGKQ, PARP11, SLC35B3, PSMG3, NANS, RNF144A, FXYD6,
HPF1, GRHPR, ECE1, SGPL1, FBXO38, ARL6IP5, LTA4H, HLCS, PRKCSH, ACIN1, ILK, METTL13, DDX20, SLFN14, PSMA6, TDRD1, CKS2, BMPR2, PARD6B, SGPP1, CCDC191, GPR101, ASB10, PAPLN, IL23A,
ACAA1, ACAP1, QNG1, WWP1, MAP3K9, BCL2L2, LIPI, DOCK6, SERP2, SERP1, HGSNAT, LRIT2, CD164, FZD10, PYHIN1, POSTN, KARS1, EOLA1, EOLA2, RGS19, PTPRK, NR1H4, MROH9, ALKBH4, TSHZ1,
FMNL2, SPNS1, GSK3A, SELENOH, ANXA5, METTL4, SPRED1, GPR183, VDAC1, IL20RB, EPRS1, CHST2, PCSK6, ZBTB20, ERGIC3, DCHS1, ARFGEF3, SGSM2, ZNF891, DDX60, ARHGAP21, BRAF, FMNL3, PCCB, USP16,
CST9, MDH2, ENTPD4, CKS1B, EIF3D, CNTFR, MIX23, RUFY3, PFN2, RDH13, FASLG, XYLT1, STAC, PXDN, CORO2B, CDK2AP1, CTIF, CALN1, COQ7, PTPRJ, TPCN1, NOL10, EIPR1, CLIC4, APOBEC3A,
GLIPR1, AFF2, GPLD1, SPATA12, MTERF1, TRAPPC13, FCAR, STRN3, CRYBA2, MAP2K5, ATRIP, MRPL57, NPY2R, C6orf89, SNX33, TEAD3, PPP1R12C, TRPV4, ITGBL1, SLITRK4, GALNT14, LRTM2, ARL6IP1, MNS1, ULK4,
NSUN5, CEMIP2, WNK2, NETO2, NPC1, STX3, FETUB, RIMS1, AKR1A1, GPC4, CIB2, NHSL2, MBTPS2, SLC6A9, AP2B1, AP2M1, ARL10, SELENOT, CES2, MOB2, CD74, GDF6, ARID5A, MIMS2, TNPO3,
CHP1, OSGIN2, SLC6A5, PP12613, CYB5R5, CASP16P, UGCG, XPOT, RNF139, PSMA5, WDPCP, ADGRF3, RNFT1, PHF8, FAM241A, KCNJ5, NALCN, GASK1B, SPATC1, MC4R, GDAP1, ACTR3, TMEM64, WFS1, CDHR1,
ABHD15, EVI2B, CSF3, PPM1L, EML5, CCT6B, MYOG, MKKS, GMDS, ZNF768, KRTAP8-1, SNN, CHIA, OPA1, GSTZ1, MVP, VPS37D, PPIAL4D, PPIAL4G, REEP6, VMP1, GTPBP1, CFAP263, SLC31A2, OR13C3,
ZDHHC17, GAN, TTBK2, RBMS3, SIRAL2, NT5M, FN3K, LAP3, RPGRIP1L, LPCAT1, UBE2G2, LFNG, GLI1, BAMBI, ANXA4, METTL5, B3GNT5, PRKD2, CAPZA2, ZC3H10, ABAT, MPDU1, DACT1, DECR1, ANKRD40,
CCT2, CASP9, JAKMIP2, CLSTN1, EMC10, RALGAPA1, P2RX2, ATP13A4, MC5R, GNG5, CHIC2, CHIC1, MEPE, BIN1, BEGAIN, TRPC1, ALOX5, FNDC3A, PPP6C, CASP12, ATP7A, SDS, NFKBIB, PGGHG, DYNLT3,
ABHD8, CCDC88B, HDHD3, NHLRC3, PHLDA2, ALKBH5, PARL, AGMO, IL10, VKORC1, HNRNPA0, ARSA, LGR5, MINAR1, HAND1, LOC113230, C12orf75, ANP32A, PARPBP, TMSB15B, ZP1, CCNB3, TMEM204, PLCG2, RAP1GAP2,
CLRN2, PCM1, BMI1, SCP2D1-AS1, IPPK, TMED8, SLC18B1, LXN, GNAI2, RETSAT, ACBD3, KIF3B, ALPL, BSX, HTR1D, DOK4, SLC9D1, ESYT2, TMEM18, ECHS1, VPS8, OSM, NPB, MAGEB17, INTS1,
C1orf94, PDK1, ALG10, ALG10B, LOC102723788, ABCC9, ST6GALNAC6, STS, GAD2, XKR4, MAGEA11, RWDD4, GK5, ICE1, KIF9, TTC32, C10orf95, NMNAT2, SRM, GUCY1B1, RASGRP4, TMEM38B, ARHGAP22, TOB2, PRKN,
CLIP2, H4C16, MAP1S, ELMOD2, DFFB, MET, C9orf40, ANKRD18B, ZSWIM1, TET1, DTX3, SLC9A2, GTSF1, ANKRD18A, SAPCD2, EPHX4, PLB1, GFM1, TCHP, KCNJ4, NPHS1, PDHA1, FUCA2, TREM2, ADAM17,
PSMD10, TPST2, HPN, SLAMF6, SPMIP7, FAM163A, CALR, GFRAL, NOTUM, TPH2, HRH4, FHIP1B, HIP1, PDE3B, GMPR, UQCC6, WDR77, ESD, TGFA, CLTA, EXOC3L1, SECISBP2L, SGSH, NSMCE4A, SNX4,
NPSR1, NEURL1B, PRRG3, CDKL3, CLHC1, ACTR3B, DDX19A, ENGASE, TMEM125, ECSIT, CLGN, CARD14, RGL2, PLTP, EREG, AADAT, PYCR1, AGBL4, MGAT4C, HCK, DHRS12, METTL16, AGL, CLASP1, USP7,
BMP1, SERPINF1, RTL9, ADAMTS5, SHROOM2, AOC1, CRACR2B, MRPL37, NSF, DIAPH1, TAFAZZIN, GORAB, IGF2R, DDX56, NEUROD4, PIGG, TMEM115, TMX1, GPR62, MBIP, SPMIP3, RASSF9, GPRASP2, USP12, USP46,
ROPN1B, GCK, ASAH1, FADD, MRAP, LINC01600, ANKRD6, SPRING1, SKA2, MTRES1, SSX7, SSX5, SSX3, SSX1, TRIAP1, ADAM23, HCFC2, ZNF324B, CCDC110, ALDH18A1, KDM1A, ZNF350, TMEM175, RNF170, CYB5D2,
FKBP2, SND1, ANXA6, PRSS53, MGAT1, NADSYN1, ACTL8, SPMIP10, KCNRG, ERMAP, TMED1, CYRIA, CDH18, TAOK3, LRCH1, LOC102724825, EIF2AK1, MAGED2, SEC63, PTK2B, ANKRD7, TMEM108, TM9SF4, ADO, SLC10A7,
DOK7, DDX10, BAG2, OGFOD3, SCN3A, RETREG2, SH3RF2, LOC100996342, GPR150, FZD8, ALDH7A1, ATPAF1, BCL2L11, PABIR3, CLMN, CACNA1B, ADAMTS9, PPP1R14D, SLC5A11, SMCO2, SLC6A15, ARL5A, ARL5B, CNBD2, CEP295NL,
AGPAT4, PTAFR, PDIA5, STK17B, NPY5R, PGRMC1, CAMK1G, GBF1, LGALS8, JMJD4, ASPHD1, CAPN12, CDC25B, LIPK, CCDC180, DCUN1D2, PRICKLE3, LRRC7, NIT1, TRAK1, C7orf57, PGAM5, MAN1A2, MAD2L1, STIP1,
MRS2, BTG3, PMFBP1, PAK1, SHH, C4orf36, TGFBR3, ZBTB48, SCYL2, TFB2M, OCEL1, DENND4B, MYT1, CACHD1, PLAC9, SYTL4, COLGALT2, LOC101929829, ZFPM1, ADGRG7, KCTD6, GALNT7, LRRIQ3, TBCB, SPTAN1,
ENTHD1, EFCC1, DNAJC10, AJM1, KYNU, MAPRE3, TSPAN13, DHDDS, ATP2B1, MGST1, C2orf15, WDR64, SH3YL1, SNX7, DPM3, AGGF1, SIGIRR, HSP90B1, C11orf24, C11orf52, AIP, GOLM1, CAMK4, NFATC2, MSX2,
CADM1, F5, AIFM1, PABIR2, TNFSF15, TIMMDC1, POLR3GL, PUS3, ABCB7, FAM81A, TBC1D13, NEU1, FAM107B, PIKFYVE, LRRC31, KIF2A, MTMR1, LOC102723702, ENPP5, IGFBP3, IL17RE, OSBPL8, MYH9, UNC13B, LOC101060835,
ARHGEF39, ADAM8, GPAM, LDLRAP1, SHANK1, C9orf43, ISG15, SULF2, PHLDA3, EMILIN2, PRKCZ, RAI14, MPPE1, CYP26B1, RXFP3, MRPL40, RIPPLY3, PDIA6, AOPEP, PTPN4, TLE2, GIMAP5, ADGRG5, ATPAF2, ZNF655,
STAT4, CCRL2, LCOR, RO60, DGAT2, CLCA4, MYEOV, NID2, CHAC1, SAMSN1, GDI2, PEX11B, CCDC83, MID1IP1, RAB17, COLEC11, COA4, ENPEP, HEPN1, GPATCH2L, BAIAP2L2, TMEM255B, LILRB5, ACSM4, CEP97,
SLC25A13, SLC10A4, OTOP2, SASS6, GGCT, C7orf25, ASIC4, KLHL11, QRICH2, THOP1, IL18R1, VNN3P, PEBP1, ATF2, MSL3, CNN3, PHF19, NOL4L, DDAH1, MOSPD2, RTL8B, RTL8A, RTL8C, ABCA3, COL24A1,
GALNT18, METTL24, CDC34, WFIKKN2, RINT1, DCAF7, EEF1E1, BTBD7, CNTN6, RABEPK, KMT2D, RARS1, ZNF19, TES, ITIH3, MRPL13, IFIT3, LMNB2, SAV1, ACOT2, ACOT1, RAB3D, DHODH, PROZ, C22orf23,
SLMAP, SPTBN1, RWDD1, CYGB, FURIN, ABCD2, CERS6, GEMIN2, VAMP4, TMEM94, DST, PTTG1IP, ATP6V1C1, CLCN7, TRMT13, KCTD3, ACLY, ZNF780A, ZNF780B, DYNC2I1, ST3GAL2, UPK3B, KIAA1549L, PAQR9, LOXHD1,
ADCY2, PISD, OTOR, PCYT1B, NAGPA, ATP5PF, APCDD1, LIMK1, UFL1, ABHD13, ING5, SMIM19, WDR25, KANK2, HS1BP3, RTL10, SYNC, FKTN, SEPTIN8, ZBTB24, LOC102723473, LMAN1, CCDC91, MATK, COMMD9,
PAAF1, VPS53, ANGPTL5, KRT86, ABHD4, SAR1A, ACO1, CTBP2, WNT9A, SEC24B, AMBRA1, VEGFD, FKBP7, ST7, KRT37, WDR31, SLC5A5, ZNF248, WDR86, LMBRD1, PPCS, PRRG2, RNF130, ADPRH, CORO7,
HCFC1, ZBTB2, SART3, DCUN1D1, MRAP2, SLC71A2, GCSAM, PGM1, UXS1, FAM167A, ATP1B1, BTBD3, POTEJ, CORO7-PAM16, KATNBL1, MIR9-1HG, ABRACL, OAS1, MKS1, CXCR1, SRPK2, SPDYE4, OPALIN, METTL22, HPS6,
TSPAN4, RB1CC1, DTNB, H1-8, ZUP1, NECAP2, TXNDC12, PDC, TNFRSF9, MED21, SIGLEC7, LYG2, ADD3, MICOS13, SVOP, EVC, MMP2, TMEM260, TNFSF14, HYLS1, CCNI2, BNIP5, SEMA4G, ACSS2, TRIM61,
FBXL13, ALG2, PDE4DIP, HCAR3, HCAR2, MAMDC4, PSMA3, ACER2, GAL3ST1, LTA, STARD7, CLEC4E, TTC17, ZNF75A, BCAR1, HROB, SEMA4C, BRINP3, LYPD6B, EDARADD, ALDH1L2, NSUN3, ABCC3, HSCB, MPRIP,
BZW2, MIEN1, GEM, GLOD5, IFITM5, KLHL8, MYH10, ADGRE3, MARVELD2, SANBR, SLC24A3, PTGR1, ZNF396, CYTH1, GLRA1, LMTK1, CLMP, NKAIN4, RABL2B, XPO6, ATP13A3, RILP, SEPTIN6, SEPTIN11, GABARAPL1,
PRR32, MROH7, SPATA6L, ASXL3, FGD4, RNF175, FAM185A, ADPRM, MAP3K1, MBTD1, PTER, ZNF674, RBM47, IL33R, HOXC8, USP42, CHKA, LIN28A, TRIM55, SMPD4, USP1, ARSB, VPS9D1, WT1, IL1RAP,
ZC3H3, UBE2K, RBKS, LRCH4, GIMAP2, MANEA, HIC2, NPR3, DIP2C, FTCD, CD163L1, ARHGAP10, SLC27A2, TERF2IP, MS4A8, LOC100996919, CANX, PPTC7, MOGAT3, C14orf119, LRRC66, IFT81, B3GAT3, NMRAL1, VWC2,
TEKT1, IQCC, C21orf58, GALT, TJP3, C3orf52, HSD17B14, VIP, FAM13B, CPSF7, DCTN6, LOC100507855, CCDC106, LUZP2, SLC45A4, TTLL7, TNFRSF14, CNNM4, CCDC70, HPGD, PAG1, CLPTM1L, SPATS2, SSX2IP, SLAMF9,
CIART, ACAA2, RABL2A, KLF15, SLC30A1, TSPAN14, BOD1, BOD1L2, SPATA17, DGUOK, B4GALNT2, SPSB2, NDUFV1, ZNF550, JRKL, NEUROG2, RSPO2, IMMP1L, GCAT, C1orf141, ABCC10, POMT2, DNAH1, RNF7, MRNIP,
ZXDB, ZXDA, INTS6L, WDR24, ACOT9, NDRG2, PLEKHS1, USP21, SLC37A4, LOC100506302, SLC20A2, CYP2U1, CFL2, ZRSR2, HYAL1, IFI44L, ZC3H7B, TRAPPC5, CPED1, TEX2, LZTS3, PDCD10, PHYKPL, SMCO3, AGBL2,
PKIA, CEP164, DZANK1, PCDH18, GPRC5C, ZFYVE27, ACKR3, ILDR1, KCND2, TM6SF1, TREX2, SAC3D1, VTA1, TBCEL, CIAO2B, SIGLEC14, MAP3K20, ARFIP2, POFUT3, TASOR, CNOT4, GALNT12, MSN, RAP1A, SLC47A1,
KRTAP23-1, ZNF703, RIC8A, LDLRAD3, PEAR1, ACSM6, ANXA2R, FAM114A2, CHRNA7, MPC1, UAP1L1, ZSCAN32, POFUT1, SLC6A6, UBXN10, ITSN1, VPS18, HRNR, NXNL1, MESD, MIA, MAB21L4, CLDN3, PRR23E, PRM3,
BTN3A1, ERCC6L2, CCDC28B, MAPK11, PNPLA1, SH3BGRL, TSHR, PRR29, CISD2, GSTK1, PCDH11X, ARHGAP44, FAM161A, HAX1, PXMP4, ACSS1, NQO2, GDPD2, TSPAN31, GNB1, GNB3, GNB2, PNMA2, KIAA0513, ROBO1,
RALB, WDR89, VPREB3, IL4R, KLC1, GPANK1, HDHD2, ADGRE5, COPZ2, GAPDH, CRIP3, ABHD3, ZNF654, MPND, CFAP47
